# Chloroacetyl chloride

Organism: Homo sapiens
Source: Harmonizome dataset HMDB Metabolites of Enzymes
Set type: metabolite
Association: protein-metabolite associations by manual literature curation
Measurement: association by literature curation

An acyl halide that has formula C2H2Cl2O. (Chemical Entities of Biological Interest Ontology, CHEBI_34624)

Genes (19):
GSTT2B, GSTO1, MGST2, GSTM3, GSTM2, GSTA5, GSTA4, GSTT1, GSTM5, GSTA1, GSTM4, GSTA3, GSTM1, GSTK1, GSTP1, GSTA2, MGST3, GSTO2, MGST1

Link: http://www.hmdb.ca/metabolites/HMDB60452
